Phenotype: Elevated circulating ribitol concentration
Species: Homo sapiens
Database: Human Phenotype Ontology gene annotations
Description: The concentration of ribitol in the blood circulation is above the upper limit of normal.
Identifier: HP:0025550
Synonyms: Increased circulating ribitol concentration; Increased level of ribitol in serum
Parent terms: is a Abnormal circulating sugar alcohol concentration

Genes with this phenotype in their diseases (2):
- RPIA (ribose 5-phosphate isomerase A): ribose-5-P isomerase deficiency (OMIM:608611, 20/20)
- TKT (transketolase): Transketolase deficiency (ORPHA:488618, very frequent)
